Pathway: Mebhydrolin H1-Antihistamine Action
Species: Homo sapiens
Database: SMPDB, Enrichment Map gene sets
Identifier: SMP0061052

Genes (8):
GNG2, PLCB1, HRH1, PRKCB, GNAQ, NFKB1, ITPR1, GNB1
